# Nhlrc1

Organism: Mus musculus
Source: miEAA, miRTarBase mature

microRNAs (3):
mmu-miR-185-5p, mmu-miR-3473a, mmu-miR-882
